microRNA set: negative regulation of triglyceride biosynthetic process (GO:0010868)
Species: Mus musculus
Database: miEAA, GO Annotations mature

microRNAs (1):
mmu-miR-30c-5p
